microRNA set: skeletal muscle satellite cell migration
Species: Homo sapiens
Database: miEAA, miRPathDB GO Biological process mature

microRNAs (1):
hsa-miR-133a-5p
